Gene list: Measles virus genotype G3 nucleocapsid protein (gene: N)
Species: Homo sapiens
Database: Enrichr library Virus-Host PPI P-HIPSTer 2020
Set type: human proteins that interact, or are predicted to interact, with a virus or viral protein
Resource: http://phipster.org/

Genes (9):
HGS GGA1 STAM2 GGA2 TOM1L1 TOM1L2 GGA3 TOM1 STAM
